Organism: Homo sapiens
Source: ChEA3 tissue library, pancreas
Content: genes co-expressed with the factor in samples of this tissue

Co-expressed genes (300):
LECT2, RP11-169L17.3, CICP11, KIAA2012, HLA-L, IGFL4, AC008072.1, OR11A1, MPP4, GALR1, KLF8, SLC22A25, RP11-402K9.1, CECR7, SLC14A2, ERVW-1, CHP2, NTRK3, RP11-9J18.1, TTC34, SLCO1A2, GOLGA2P11, GADL1, NOS2P3, ABCD1P2,
PATE4, STK33, AKR1B15, CCDC144NL, FGF13, CPN2, CFAP92, CYB5R5, ZNF670-ZNF695, RP5-1000K24.2, SFTPB, RP11-12A20.6, CCDC125, SPATA31E2P, CTCFL, OR7E94P, AL023806.1, CAPS2, RP11-726G1.1, DNAH11, SLC2A5, CDH8, DYNAP, SPATA31B1P, SUCLG2P4,
GRIN2B, APOL4, KLRD1, PLA2G4D, RP11-395L14.13, TBC1D29P, RP11-104C4.2, SHC4, ANKRD20A19P, ZNF200, SPATA31A3, TEX9, NEGR1, CYB5R4, GOLGA8R, RGR, TPH2, RP5-1063M23.3, ZAN, USP17L2, DNM1P34, TCP10L3, REXO1L6P, INO80C, MYCLP2,
USP17L23, ZNF646P1, SULT1C5P, USP6, TOGARAM2, KYNU, KCNV1, NOBOX, POU2AF1, CT476828.21, CT476828.5, ALG11, SLC7A15P, DLGAP2, ACSM2A, DMRTC2, C4BPB, SLC27A5, ROCK1P1, AC008132.13, EPS15P1, C12orf60, HTRA4, KCNB1, ADH4,
MGAT4C, FAM90A2P, WDR89, RP11-822E23.6, ABCA9, AZGP1P1, SHISA9, ZKSCAN3, MYORG, RP11-74M13.4, CT476828.20, RP11-114H7.2, LMAN1L, FOXD4L5, PPP1R26P2, RP11-432M8.5, CMSS1, GOLGA6L22, CYP4A11, FPGT-TNNI3K, DNAAF4, MED9, RP11-10O17.1, SPATA31D2P, ANTXRL,
LRTM2, BX004987.1, NPAP1P4, ZNF519, USP17L15, PCDHA4, ABCC11, SPATA31E1, ACSM5P1, UTS2B, HNRNPA1P54, WTIP, TPCN2, USP17L7, TUBB8, PATE2, REXO1L1P, PCSK5, OR9G3P, RPL3L, AC009299.4, B4GALNT2, DNM1P51, ZC3H11D, CHAT,
TBC1D3P5, MTRFR, RDH16, ZNF562, KCNN2, SPATA31D5P, ANKLE1, KATNAL2, KIR3DX1, HERC2P4, HELB, LILRB5, KLK3, MCF2L2, SIGLEC8, OLA1P3, RP11-124L9.2, ZSCAN5A, DNAJB8, RP11-455G16.1, TTC7B, MRPS5, MTND2P20, MTO1, LRRTM4,
RP11-307A17.2, ALG9, SMAD2, RP11-548K12.5, CCDC27, LINC00680, SPATA31A7, SLC6A10P, KCNA1, PLA2G2F, C12orf76, FYB2, CYP2G2P, RP1-274L7.4, CFAP69, DUX4L34, RP11-536C10.21, PRR20A, PRR20B, PRR20D, PRR20E, RP11-452D2.2, RP13-580B18.2, KHDC1, LILRB4,
ZNF470, PRDM7, COL20A1, AC105342.1, RP11-232A1.2, RARRES2P7, SPMIP8, CACNB4, CLUHP11, OTOG, CKBP1, ST8SIA5, GLIPR1L2, FAM182B, CYP2E1, PABPC1P8, TMC2, SERPINA13P, KLHL33, LPA, SMG1P7, LINC02898, TTC24, CNGB1, ZNF788P,
SRARP, ACBD7, SLC29A4P2, NUP210P1, SYNPO2L, ABCA6, DUX4L26, CSPG4P12, ROPN1, CETN1, RP11-813B8.1, KIN, FAM169BP, TUBB8P5, PTPRVP, TPD52L1, ACOT11, MYH13, CASP10, KCNT1, AGBL1, SLC22A20P, FKRP, SIGLEC21P, POLR1HASP,
MOXD2P, PRR20C, BCRP3, SRRM4, FP325317.1, SPATA31D1, SIRPB1, CLN5, RP11-989E6.11, SHANK1, MED15P1, SLC22A2, RILPL2, ZIC4, AC136616.1, KCNE1, GPR26, C1QTNF9, CH507-254M2.6, CLUHP5, GSTM2, TAF1L, ACSBG1, CYP4F8, ZNF667,
BPIFB4, CICP13, ARHGAP28, KRT71, GSTO2, FRMPD2, MUC7, GRM6, MYO5BP3, OR10U1P, CICP8, ADGRF5P1, LTO1, PRDM13, IRX6, POTEC, RP11-766F14.2, MYO15A, RP11-775L16.1, FAM166AP6, RCVRN, OR14C36, EFCAB12, RPL23AP82, SLC22A12

Transcription factor: PRDM9 (PR/SET domain 9)
